Bovine ephemeral fever virus strain BB7721: curated Gene Ontology annotations
Source: UniProt-GOA
Evidence codes: ISS sequence or structural similarity

host cell cytoplasm (cellular component, GO:0030430)
- L (RNA-directed RNA polymerase L): located in, ISS

GTPase activity (molecular function, GO:0003924)
- L: enables, ISS
